Organism: Homo sapiens
Source: Enrichr library Rummagene signatures
Set type: gene sets mined from supplementary tables of open-access papers
Resource: https://rummagene.com/

Labelled up (12):
COMP, DCLK1, LIPC, PTPRZ1, CXCL17, ANGPTL3, SYT11, CSRNP3, ELAVL4, NTN4, TMEM35A, LDB3

Gene list: PMC4471824-mmc4.xlsx-Up-Downregulated Genes-Unnamed 17
Study: PMC4471824
